Gene set: hsa-miR-4529-3p
Species: Homo sapiens
Database: Harmonizome dataset TargetScan Predicted Nonconserved microRNA Targets
Link: http://www.targetscan.org/cgi-bin/targetscan/vert_70/targetscan.cgi?mirg=hsa-miR-4529-3p
Set type: microRNA
Association: target gene-microRNA associations predicted using nonconserved miRNA seed sequences
Measurement: association by computational motif search

Genes (262):
PRPF18, FGF12, RHAG, ATP5PF, CDKL3, ZNF382, ANKRD34B, TSR1, TUSC1, PSG3, PSG11, PANK3, PDZRN3, SNAPC3, OPRM1, PALMD, PSG5, SPHKAP, CYSLTR1, SLC27A4, ZDHHC13, NBPF4, PLB1, RFTN2, PARD6B,
SULT1C2, SLC37A3, CAMSAP2, MME, USP9Y, DCAF4L2, CCL16, TMEM150C, CLMB, GPR83, CYP11B1, MEGF9, CDIN1, COL5A2, LRRC8D, MMP1, RDH13, SLC2A2, NSMCE4A, ZNF160, CTXN2, ZBTB21, PHYH, TNFSF13B, SYT14,
MS4A14, ALCAM, SFXN3, FCGR1A, MXD3, SNX6, LY75, SEC63, RAB8A, ZNF665, MGA, PAPLN, PDE1B, UGDH, VASH1, APIP, FABP2, ZFP30, CCL11, KCNK15, C15orf61, GOLGA8B, SYNDIG1, EXOC5, HRH4,
KRT77, NAPG, SPIN1, TNFSF11, H2AC11, EYA2, RAPGEF4, MRPS25, MIER1, MET, FSD1L, KEAP1, KPNA3, ESYT3, ADPRHL1, TRUB1, IFT80, FAM161A, CEACAM7, WDR20, SOCS5, FOXE1, NTRK2, CHST3, GRM6,
ENTREP3, KRTAP26-1, RAB2B, CARF, SERPINB9, SLC60A1, BCO2, CLEC4D, ADCY3, RAB22A, EMC1, PDCD6IP, EYA4, GALC, DENND5B, ZNF561, CCNA1, RB1, YRDC, COLEC11, ATP6V1C1, BTNL9, LAG3, ST6GALNAC1, ITPR1,
CLU, PTGER4, NEK1, LUC7L2, BEND2, PEA15, C9, BLTP3B, DPH3, RUFY3, EFHD2, GIT2, NFX1, PHACTR1, ITGAV, SCML1, CDPF1, GBP5, TYW5, SELENOI, PTPN22, FAM227B, RTL4, STXBP5, MS4A7,
GOLGA6L9, TMED4, WDR31, DSC3, CLTRN, CKAP4, USP40, ZFP3, B3GNT9, CLMP, LDAF1, NOTCH1, ANKS1B, MISO1, PPP1R17, RERG, HTRA1, ARID5B, BPTF, NAV3, ZNF470, C1orf52, DNAH14, RRP1B, TFEC,
EOLA1, C3orf38, FBXO22, PAQR9, CACNA2D3, NUDT18, FAM117A, PPTC7, BAZ1A, GPR65, EIF2B3, TATDN2, LIX1, PM20D2, CNNM3, XRCC2, FRK, RBM43, KDM2B, ELOVL7, HRCT1, CHD9, TKTL2, MARCHF6, PAFAH1B2,
LPAR5, MMUT, ADAMTSL3, ZNF292, CA12, HDAC9, FAM117B, FAM114A2, PRKAA1, LEMD3, USH2A, ANAPC7, TTF2, MSRA, NAGK, FBLN1, NLGN1, SMO, PLEKHH1, BBS2, PRKN, PTPRC, SOWAHA, CCNK, TBC1D12,
STXBP4, KCNS2, ARGFX, NAB1, GNPNAT1, ATG13, ALOX5, CCP110, HBB, RTN4RL1, LARS1, EIF4E, KLHL5, CD84, EPHA3, SUV39H2, TAF5L, CIBAR1, CYFIP2, MROH9, SLC10A2, RBFOX2, KLF9, NAPEPLD, SVEP1,
AAR2, FBXO9, PLPP6, GDF6, ENPEP, SLC38A1, SHTN1, MAGI3, STK40, DMRTC2, CCDC144A, CACNA1B
